GO0060575 intestinal epithelial cell differentiation
Homo sapiens, miEAA, miRWalk GO mature

microRNAs (21):
hsa-let-7b-5p hsa-miR-1-3p hsa-miR-103a-3p hsa-miR-124-3p hsa-miR-128-3p hsa-miR-140-5p hsa-miR-16-5p hsa-miR-181a-5p hsa-miR-181b-5p hsa-miR-181c-5p hsa-miR-181d-5p hsa-miR-183-5p hsa-miR-200a-3p hsa-miR-200b-3p hsa-miR-20a-5p hsa-miR-335-5p hsa-miR-34a-5p hsa-miR-375-3p hsa-miR-484 hsa-miR-92b-3p hsa-miR-98-5p
